SLC22A2 (Homo sapiens): relations recorded in curated interaction databases

SLC22A2 interacts with ABCB10 (BioGRID) [PMID 33961781]; ABCB8 (BioGRID) [PMID 33961781]; ABHD17B (BioGRID) [PMID 33961781]; ACSL4 (BioGRID) [PMID 33961781]; AGO3 (IntAct/BioGRID) [PMID 21988832]; APOOL (BioGRID) [PMID 33961781]; ARV1 (BioGRID) [PMID 33961781]; ATP11C (BioGRID) [PMID 33961781]; ATP8B2 (BioGRID) [PMID 33961781]; CCL2 (BioGRID) [PMID 31318583]; CD63 (BioGRID) [PMID 31318583]; CD9 (BioGRID) [PMID 31318583]; CDYL (BioGRID) [PMID 33961781]; CHPT1 (BioGRID) [PMID 33961781]; CLPTM1 (BioGRID) [PMID 31318583]; CNNM1 (BioGRID) [PMID 33961781]; CST9L (IntAct/BioGRID) [PMID 21988832]; CYB5R3 (BioGRID) [PMID 31318583]; DDX19B (BioGRID) [PMID 33961781]; DPM2 (BioGRID) [PMID 31318583]; EEF1G (BioGRID) [PMID 31318583]; ETV5 (IntAct/BioGRID) [PMID 21988832]; EXT2 (IntAct/BioGRID) [PMID 21988832]; FADS1 (BioGRID) [PMID 33961781]; FAIM2 (BioGRID) [PMID 31318583].
SLC22A2 interacts with FIS1 (BioGRID) [PMID 31318583]; FLVCR1 (BioGRID) [PMID 33961781]; FXYD2 (BioGRID) [PMID 31318583]; FZD5 (BioGRID) [PMID 31318583]; GLRB (BioGRID) [PMID 33961781]; GP1BB (BioGRID) [PMID 33961781]; GTF2B (IntAct/BioGRID) [PMID 21988832]; HIP1R (BioGRID) [PMID 33961781]; HNRNPH3 (BioGRID) [PMID 31318583]; HRCT1 (BioGRID) [PMID 31318583]; HYAL3 (IntAct/BioGRID) [PMID 21988832]; ITM2C (BioGRID) [PMID 31318583]; KCNJ8 (BioGRID) [PMID 33961781]; KRTCAP2 (BioGRID) [PMID 31318583]; LAPTM4A (BioGRID) [PMID 31318583]; LAPTM4B (BioGRID) [PMID 31318583]; LAPTM5 (BioGRID) [PMID 31318583]; LSM4 (IntAct/BioGRID) [PMID 21988832]; MBOAT2 (BioGRID) [PMID 33961781]; MCU (BioGRID) [PMID 33961781]; NCOA3 (BioGRID) [PMID 31318583]; NEK6 (BioGRID) [PMID 33961781]; NR2F2 (BioGRID) [PMID 33961781]; PDIA6 (BioGRID) [PMID 31318583]; PDK1 (BioGRID) [PMID 33961781].
SLC22A2 interacts with PDZK1IP1 (BioGRID) [PMID 31318583]; POU2AF1 (HPRD) [PMID 11483518]; PRC1 (BioGRID) [PMID 31586073]; PRPF8 (BioGRID) [PMID 31318583]; RPN2 (BioGRID) [PMID 31318583]; SERP1 (BioGRID) [PMID 31318583]; SLC15A4 (BioGRID) [PMID 33961781]; SLC20A2 (BioGRID) [PMID 33961781]; SLC25A24 (BioGRID) [PMID 33961781]; SLC26A2 (BioGRID) [PMID 33961781]; SLC29A1 (BioGRID) [PMID 33961781]; SLC40A1 (BioGRID) [PMID 31318583]; SLC47A1 (BioGRID) [PMID 33961781]; SLC47A2 (BioGRID) [PMID 31318583]; SLC9A1 (BioGRID) [PMID 33961781]; SMPD2 (BioGRID) [PMID 33961781]; SPCS1 (BioGRID) [PMID 31318583]; STARD3 (BioGRID) [PMID 33961781]; STX8 (BioGRID) [PMID 31318583]; SUMO2 (IntAct/BioGRID) [PMID 21988832]; TAP2 (BioGRID) [PMID 33961781]; TMEM134 (BioGRID) [PMID 31318583]; TMEM147 (BioGRID) [PMID 31318583]; TMEM161A (BioGRID) [PMID 31318583]; TMEM176B (BioGRID) [PMID 31318583].
SLC22A2 interacts with TMEM41B (BioGRID) [PMID 31318583]; TMEM63B (BioGRID) [PMID 33961781]; TMX2 (BioGRID) [PMID 31318583]; TREX1 (BioGRID) [PMID 31318583]; VKORC1 (BioGRID) [PMID 31318583].